# inositol monophosphate 1-phosphatase activity

Organism: Aspergillus nidulans FGSC A4
Source: Gene Ontology annotations
Aspect: molecular function
Evidence codes: IBA biological aspect of ancestor

Catalysis of the reaction: 1D-myo-inositol 1-phosphate + H2O = myo-inositol + phosphate.

Genes annotated directly (1):
- qutG: enables, IBA

Identifier: GO:0008934
Parent terms: is a inositol monophosphate phosphatase activity
